Phytolacca dioica: curated Gene Ontology annotations
Source: UniProt-GOA
Evidence codes: EXP inferred from experiment; IDA direct assay

rRNA N-glycosylase activity (molecular function, GO:0030598)
- P84853 (Ribosome-inactivating protein PD-L1/PD-L2): enables, IDA PMID:10213004; enables, EXP PMID:20174685
- P86144 (Dioicin-1): enables, EXP PMID:18704492
- P85208 (Dioicin-2): enables, EXP PMID:18704492; enables, IDA PMID:28232091
- P84854 (Ribosome-inactivating protein PD-L3/PD-L4): enables, IDA PMID:10213004

Golgi apparatus (cellular component, GO:0005794)
- P86144: located in, EXP PMID:18704492
- P85208: located in, EXP PMID:18704492

vacuole (cellular component, GO:0005773)
- P86144: located in, EXP PMID:18704492
- P85208: located in, EXP PMID:18704492

defense response (biological process, GO:0006952)
- P84853: involved in, IDA PMID:10213004
- P84854: involved in, IDA PMID:10213004

negative regulation of translation (biological process, GO:0017148)
- P84853: involved in, IDA PMID:10213004
- P84854: involved in, IDA PMID:10213004
